Organism: Bos taurus
Source: Gene Ontology annotations
Aspect: molecular function
Evidence codes: IBA biological aspect of ancestor; IEA electronic annotation; ISS sequence or structural similarity

Genes annotated directly (9):
- CPSF6 (cleavage and polyadenylation specific factor 6): enables, IBA; IEA; ISS
- RBMXL2 (RBMX like 2): enables, ISS; IBA
- RBM4 (RNA binding motif protein 4): enables, ISS; IBA; IEA
- METTL14 (methyltransferase 14, N6-adenosine-methyltransferase non-catalytic subunit): enables, ISS; IBA; IEA
- RIDA (reactive intermediate imine deaminase A homolog): enables, ISS; IEA
- TRA2B (transformer 2 beta homolog): enables, ISS; IBA
- PARK7 (Parkinsonism associated deglycase): enables, ISS; IEA
- LUC7L3 (LUC7 like 3 pre-mRNA splicing factor): enables, IEA; ISS; IBA
- ZC3H12A (zinc finger CCCH-type containing 12A): enables, ISS; IBA; IEA

Genes annotated directly: enables, IEA (44):
PURB, CAPRIN1, PAIP2, PIWIL2, SNRPC, MBD2, ELAVL4, PIWIL1, GPATCH8, COPA, NOCT, METTL3, NUP98, YTHDF3, ARC, LUC7L2, RC3H2, LRPPRC, ADARB2, RBM15, TACO1, UPF3B, PKM, ELAVL1, AGO2,
SLBP2, YTHDC1, KHSRP, ZFP36L1, ZAR1L, PPP1R21, JRK, GRSF1, FMR1, ZAR1, XPO5, PTBP2, RBM38, TPR, STRAP, FXR2, CASC3, ESRP2, ZFP36L2

Genes annotated directly: enables, IBA (77):
A0A3Q1MFH1 A1CF ACTR8 ALYREF CELF3 CLUH CNBP CPSF7 CSTF2 DCP1A DCP1B DDX1 DDX19A DDX20 DDX21 DDX25 DDX39B DDX4 DDX43 DDX5 DDX50 DDX53 DDX6 DND1 E1BFM3
EIF2S2 EIF4A2 EIF4G2 ESRP1 HNRNPK HNRNPL HNRNPM KHDRBS2 LIN28A LOC107132672 LOC132343974 LOC788414 LSM1 LSM14A LSM8 MRPL1 MRPL12 MRPL13 MRPS7 NANOS3 PABPC1L PCBP4 PTBP1 QKI RBFOX1
RBFOX2 RBFOX3 RBM15B RBM46 RPL24 RPL35 RPS26 RPS5 SAMD4B SNRNP35 SNRNP70 SRRM2 SRSF12 SRSF2 SRSF3 SRSF6 SRSF7 SSB STAU2 SUPT5H TEX13A THOC2 UTP20 YTHDF2 ZC3H11D
ZC3H12B ZC3H12D

Genes annotated directly: enables, IEA; IBA (9):
EDC3, G3BP1, LUC7L, NCBP3, PCF11, RBM42, RBM8A, SF3B1, SLBP

Genes annotated directly: enables, IBA; IEA (14):
- EIF4A3 (eukaryotic translation initiation factor 4A3)
- EIF4G1 (eukaryotic translation initiation factor 4 gamma 1)
- HNRNPLL (heterogeneous nuclear ribonucleoprotein L like)
- N4BP1 (NEDD4 binding protein 1)
- NANOS2 (nanos C2HC-type zinc finger 2)
- NOVA2 (NOVA alternative splicing regulator 2)
- PCBP1 (poly(rC) binding protein 1)
- RBM14 (RNA binding motif protein 14)
- RBM25 (RNA binding motif protein 25)
- RC3H1 (ring finger and CCCH-type domains 1)
- RPL13A (ribosomal protein L13a)
- SRRM4 (serine/arginine repetitive matrix 4)
- SRSF1 (serine and arginine rich splicing factor 1)
- YTHDF1 (YTH N6-methyladenosine RNA binding protein F1)

Genes annotated directly: enables, IEA; ISS (8):
DHX9, FXR1, FYTTD1, NCBP2, NSRP1, NUDT16, NUDT21, ZFP36

Genes annotated directly: enables, ISS (6):
TDRD7, RBM5, DXO, PPIE, C1QBP, DHFR

Complexes and other annotated entities (3):
- sRNA (ENSBTAG00000053852.1): enables, IEA
- sRNA (ENSBTAG00000051516.1): enables, IEA
- sRNA (ENSBTAG00000049644.1): enables, IEA

Further genes annotated to more specific terms (79):
A0A3Q1MD54, A0A3Q1MGV5, A0AAF6DM04, ACO1, ANGEL1, ANGEL2, APOBEC1, ARID5A, BTG4, CARHSP1, CCT5, CPEB1, CPEB2, CPEB3, CPEB4, CRYZ, DAZAP1, DAZL, DHX36, EEFSEC, EIF3D, EIF4E, ETF1, EXOSC4, EXOSC8,
EXOSC9, F1N235, FUS, GEMIN5, GNL3, HNRNPA1, HNRNPA2B1, IGF2BP1, IGF2BP2, IGF2BP3, ILF3, IREB2, LARP1, LARP4, LARP4B, LARP6, LOC100335404, LOC100848353, LOC104973986, LOC132342420, LOC538435, LOC614922, LOC781499, LOC785761, MEX3D,
MIR124A-1, MIR29B-2, NICOL1, NOVA1, NUCLEOLIN, PABPC1, PABPC4L, PABPC5, PRRC2A, PUM1, PUM2, RBM44, RBM47, RBMS1, RBMS2, RBMS3, RNF40, RNGTT, RSL1D1, SECISBP2, SECISBP2L, SERP2, SHFL, SLIRP, TAF15,
TARDBP, TIA1, TIAL1, TUT1

GO term: mRNA binding
Binding to messenger RNA (mRNA), an intermediate molecule between DNA and protein. mRNA includes UTR and coding sequences, but does not contain introns.
Identifier: GO:0003729
Parent terms: is a RNA binding
Child terms with annotated genes: mRNA 3'-UTR binding (78); iron-responsive element binding (2); triplet codon-amino acid adaptor activity (4); selenocysteine insertion sequence binding (3); mRNA 5'-UTR binding (11); mRNA cap binding (3); mRNA CDS binding (1); sequence-specific mRNA binding (8)
